Transcription factor: TBX22 (T-box transcription factor 22)
Species: Homo sapiens
Database: ChEA3 tissue library, colon
Content: genes co-expressed with the factor in samples of this tissue

Co-expressed genes (300):
RP11-697E23.1, MTND4P28, ART2BP, WARS2P1, VN1R32P, MTCYBP31, RP11-944L7.6, KRTAP19-1, SPRR4, OR7G1, MRPL51P2, RP11-14I2.2, AP000435.3, HSFY4P, OR10H3, GPATCH11P1, ZNF519P1, HMGB3P3, PRAMEF29P, AC016907.2, OR52H1, AC115283.1, RP11-111F5.1, CTD-2210A23.1, ZNF736P11Y,
RP11-1217F2.22, RPL17P46, OR2H4P, AP000350.7, MTND4P5, NPM1P52, RP1-288M22.1, RP11-642E20.3, FAM197Y2, MTCO2P21, RP11-204E4.4, HTR1E, CTBP2P2, PSAT1P2, ARL5AP3, OR4A40P, AC006499.6, RP11-155G15.3, OR5BR1P, OR5BH1P, AC060834.2, DDX43P2, RAET1M, RP11-576N17.4, PANX3,
OR8D1, HAUS8P1, OR5E1P, RP5-879K22.1, RP4-562J12.1, OR6K4P, RP11-453D21.1, AC010141.8, DEFB132, RP11-474C8.3, OFD1P9Y, RBMY2OP, REXO1L4P, RP1-91N13.1, RP11-292K15.2, RP11-2L13.1, MTND1P7, ZP4, DEFB107B, RNF19BPY, RP5-1136G13.1, BPIFB5P, OR10A6, MTND4P21, RP11-812D23.1,
UBDP1, RBM22P13, OR5AC4P, MRPS35P3, RP11-257I8.1, RP4-604G5.3, RP11-501M7.1, RP11-286B5.1, OR52Q1P, EIF4A1P1, MLECP1, RP11-268I9.1, RP3-468B3.4, OR56A5, PATE1, RP5-1119A7.11, OFD1P3Y, XXBAC-BPGBPG24O18.1, AHCYP7, RP11-368N21.1, MRGPRD, PRAMEF11, MTND1P27, AC093698.4, RAD23BP3,
RP11-466J24.1, LYPLA2P2, ERVV-1, CTC-360J11.7, XXBAC-BPG34I8.3, EIF4A1P8, RP11-325K19.2, RFPL4AP1, BNIP3P29, FAM47A, GOLGA6L6, SLC5A4P1, SSR1P2, RTL4, AP000403.3, OR7A10, CTB-31N19.4, RP11-525E9.1, OFD1P7Y, RP11-153F5.2, PRAMEF6, RPL17P45, RP11-72B4.2, CH17-223I5.10, CTC-499B15.1,
CYB5AP4, AL672296.1, RP11-355B11.1, KRTAP19-7, OR7E35P, ODF1, UBE2D3P4, KB-1582A10.2, MTND5P34, OR5AK3P, OR4D1, RPL21P126, PGBD4P2, ATF1P1, RP11-710E1.1, BCL2L12P1, Z84721.4, RP11-794P6.2, STH, HMGB3P23, ZSWIM2, PPP3R2, BTBD7P2, MTCO2P17, OR7E87P,
CTC-429C10.7, HMGB3P27, RP11-88E18.1, CRYGA, RPS2P41, TRIM64EP, FCF1P10, RP11-454K7.2, OR2G3, OR52R1, SLC66A2P1, LINC02914, ACNATP, DEFA7P, SLC9B1P3, IFIT6P, CYCSP8, TNN, GAPDHP16, LCN1P2, MGAT2P2, CTD-2045M21.1, ZNF705G, DUXAP5, MTCYBP20,
RP11-511B23.4, RP11-460B17.1, C18orf63, CTD-2228K2.2, RP11-366M4.19, RP11-666F17.2, RBMY2GP, PLPPR5, TRIM77, LL22NC03-88E1.17, OR12D3, CNN2P8, MTND5P30, BLACE, PRAMEF32P, RP11-340M11.1, OR9L1P, RP11-560O20.1, RP11-726G23.12, PRMT5P1, RP11-416K24.1, CCNQP1, PLEKHG7, CENPIP1, TRIM51,
OR3A1, RP5-930J4.5, RP11-766F14.2, ELMO2P1, DEFB107A, RP11-407P18.1, MTND5P27, RPS27P1, TUBB3P1, PRY2, B3GALNT1P1, RP3-382I10.2, NENFP2, RFPL4AP7, ARL6IP1P1, SRSF1P1, PDCL2, C10orf62, RP11-119H12.3, MTCO1P49, CTD-2165H16.3, MTHFD2P3, DUX4L37, MTND5P35, ATG3P1,
PRELID3BP4, SLC9C2, BANF1P1, MYH8, AC011515.2, ZYG11AP1, RPL5P16, HMGB3P1, BNIP3P41, BNIP3P26, RPL6P9, LHX9, RAB9AP5, RP11-149P14.1, TRIM49B, TDRD15, MTCO2P6, RBM17P3, RBMY1KP, GU182353.5, GU182355.5, AC009474.1, YTHDF2P1, RP4-614C10.1, RP11-44I10.5,
UBL5P3, RP11-159H20.3, OR6C71P, TLR12P, ACCSL, C2orf69P2, ACE3P, RP11-184B22.2, FABP5P5, ZNF733P, RP11-385D13.1, RP11-505O17.1, DRD3, BTG3P1, RP4-775D17.1, OR10AA1P, ATP5MGP7, OR5AL2P, RP11-383B24.3, U66059.29, CTD-2182N23.1, NLRP13, CTC-441N14.4, TMEM225, OR4H6P,
TMEM114, ELOCP10, ELOCP34, RP11-113K21.1, KIR3DP1, KRT17P4, AC092421.1, VN1R35P, RP13-225O21.5, RPL29P32, OFD1P2Y, RP11-288D15.1, DDX6P2, ZNHIT1P1, RBMXP2, RP1-202I21.3, ANAPC10P1, HMGB3P2, AC007041.2, RP11-163O19.16, OR5M9, RP11-221H10.2, RP11-748L13.2, OR5G3, AC024082.3
